Organism: Caenorhabditis elegans
Source: WormBase phenotype annotations

Genes whose perturbation gives this phenotype (2):
- act-5 (Actin): (allele) WBPaper00040246; (RNAi) WBPaper00040246
- rab-11.1 (Ras-related protein rab-11.1): (RNAi) WBPaper00045292

Phenotype: pathogen release reduced
Infected animals exhibit a reduction in the release of pathogens back into the environment, compared to control.
Identifier: WBPhenotype:0002504
Parent terms: is a pathogen release variant
